GO term: cellular response to glucose starvation
Species: Candida tropicalis MYA-3404
Database: Gene Ontology annotations
Description: Any process that results in a change in state or activity of a cell (in terms of movement, secretion, enzyme production, gene expression, etc.) as a result of deprivation of glucose.
Identifier: GO:0042149
Parent terms: is a cellular response to starvation
Aspect: biological process
Evidence codes: IEA electronic annotation

Genes annotated directly: acts upstream of or within, IEA (8):
HSL1, CDC14, DSE1, GAL10, AHR1, NDH51, MP65, SUR7
